familial adult myoclonic epilepsy 1
Caenorhabditis elegans, Alliance of Genome Resources disease annotations

A familial adult myoclonic epilepsy that has material basis in a heterozygous 5-bp repeat expansion in the SAMD12 gene on chromosome 8q24.11-q24.12.

Identifier: DOID:0111690
Synonyms: BAFME1; benign adult familial myoclonic epilepsy 1; benign adult familial myoclonic epilepsy, type 1; FAME1; familial cortical myoclonic tremor and epilepsy 1; familial cortical myoclonic tremor with epilepsy
Parent terms: is a autosomal dominant disease; is a familial adult myoclonic epilepsy
Evidence codes: IEA electronic annotation

Associated genes (1):
- ave-1 (SAM domain-containing protein): implicated via orthology, IEA based on SAMD12 (Hsa)
